chemical compound accumulation: increased (riboflavin)
Saccharomyces cerevisiae S288C, Saccharomyces Genome Database phenotype annotations

Parent terms: is a chemical compound accumulation: increased

Genes whose perturbation gives this phenotype (1):
- HXK2 (hexokinase 2): null, classical genetics PMID:33022992
